Gene set: SARS-CoV perturbation; 267 Up Genes from GEN3VA; Human bronchial epithelial 2B4 cells; Accession: GSE17400 Platform: GPL570; Entry 3
Species: Homo sapiens
Database: Enrichr library COVID-19 Related Gene Sets 2021
Study: GSE17400
Set type: gene sets from coronavirus studies: infection signatures, host interactors and screen hits
Resource: https://maayanlab.cloud/covid19/

Genes (224):
ACKR4, ACOT13, ACTL9, ADRB2, AGR3, ANKRD49, ANXA1, AOC3, APOBEC3B, APOL1, APOL6, ARL14, ASNSD1, ATP6V0B, BASP1, BATF2, BCL10, BET1, C1D, C1QBP, CAB39, CAPN8, CASP1, CASP7, CCL20,
CCL27, CCNL1, CCNL2, CD163L1, CD274, CD55, CD58, CDKN3, CENPE, CENPK, CHAC2, CKS2, CMPK2, COMMD8, COX7A2, CREB3L3, CT83, CXCL1, CXCL10, CXCL11, CXCL8, DDX60, DDX60L, DNAJB9, DNAJC7,
DTX3L, DUSP5, EFHC1, EMG1, EPSTI1, FAP, FASTKD3, GABRA3, GABRE, GADD45A, GBP1, GBP4, GBX2, GEMIN2, GIMAP2, GOLGA8A, GOLGA8B, GOLT1B, GORAB, GPR63, GSKIP, GTF2B, HADH, HELZ2, HERC5,
HNRNPA2B1, HSH2D, HYAL4, IDO1, IFI16, IFI27, IFI35, IFI44, IFI44L, IFIH1, IFIT1, IFIT2, IFIT3, IFIT5, IFITM1, IFITM2, IFITM3, IFNB1, IFNL1, IFNL2, IL6, IRF1, IRF2, IRF7, IRF9,
ISG15, ISG20, ITGB3BP, KIFC2, KLF6, LAMP3, LAP3, LENG8, LGALS9, LIPG, LMO2, LRIF1, LRRC4C, MAD2L1, MASTL, MDH1, METTL4, MLKL, MNDA, MOB4, MRPL13, MRPS11, MRPS23, MS4A6E, MT2A,
MX1, MX2, MYD88, MYRFL, NDUFA1, NEK7, NLRC5, NMI, NPIPA1, NPR2, NT5C3A, NTS, NUF2, NUP37, OAS1, OAS2, OAS3, OASL, ORC4, OSTC, PARP12, PARP14, PARP9, PDCD10, PHF11,
PILRB, PLAC8, PML, PNPT1, PPIL1, PPM1K, PSMA6, PSMB8, PSMB9, PSMC6, PSME2, RBMX, RIGI, RNF19B, RNF213, RPL22L1, RPS24, RPS27L, RSAD2, RTP4, S100P, SAMD9, SAMD9L, SAMHD1, SCGB1C1,
SCOC, SECTM1, SLC25A28, SLC25A46, SLC35A1, SNRPG, SP100, SP110, SPATA25, STARD4, STAT1, STEAP1, STX16, SYNPR, TAP1, TDRD7, TEX30, TIA1, TLR3, TMEM140, TMEM178A, TNFSF10, TNFSF13B, TOR1B, TRANK1,
TRIM21, TRIM22, TRIM5, TTK, UAP1, UBA3, UBE2L6, UBLCP1, UCN2, UFM1, USP18, USP26, USP44, XAF1, XRN1, YOD1, ZBP1, ZBTB6, ZFAND1, ZFAND2A, ZNF257, ZNF302, ZNFX1, ZRANB2
